# ONECUT3 (one cut homeobox 3)

Organism: Homo sapiens
Source: ChEA3 tissue library, skin
Content: genes co-expressed with the factor in samples of this tissue

Co-expressed genes (300):
BCL2L15, NLRP12, RP11-586D19.1, CFAP97D1, PSPN, DGKB, RP11-566K19.12, FRRS1L, LILRA2, ATP1A4, SVOP, YWHAQP5, NCMAP, ABHD1, CYP3A43, TCF23, STMND1, NPFFR1, POLN, AC016712.1, SPIB, HAMP, AP006285.1, AP006285.2, MEFV,
AC156455.2, CDC20B, AC110926.4, CCDC198, RPS6P20, PDCD6IPP2, ASB18, PTCHD1, RP11-809N15.3, TLR10, IYD, MOBP, ANKRD62, MRPS17P1, CTRC, ADGRD2, CEACAM22P, ZNF713, RP11-77H9.1, SLC13A5, AGBL4, F2RL3, FCAR, RP11-229P13.2, SLC26A8,
MDS2, MORN3, MSANTD1, FFAR4, PPP5D1P, AGXT, C5AR2, WBP2NL, ZNF382, CTD-2521M24.4, RP11-58E21.1, CREG2, ZIM3, TMEM213, CYP1A2, KIF6, RP11-124D2.7, KCNK3, VSIG1, HCAR1, MYT1L, ACOXL, OR51E2, SLC52A1, RP11-307A17.2,
BEND2, SLC36A2, PRR27, TPTE2P2, TMEM130, RP5-1000K24.2, PLEKHD1, TMEM78, TMEM266, BSND, AARD, TERB1, RP11-153I24.5, KCTD19, NUGGC, MTCO1P25, CYP17A1, SAG, TTC16, PDE4C, KCNA7, ZNF556, STRC, ADAM29, RP11-44F14.1,
ZNF835, CRX, RP11-169L17.3, LINC03042, ACBD7, LGSN, ZNF385C, PLA2G2C, WNT9B, FCRL2, HMGB1P39, SCIMP, CATSPERG, RP11-339B9.1, KIR3DX1, NOS2P3, CCDC62, VENTXP4, IZUMO2, SRARP, FAM186A, SCN3B, PRR19, ATP6V0D2, CDH7,
ZNF785, RP11-1016B18.1, FAM153CP, HAP1, PTGES3L, CTCFL, C1orf167, PKD1L2, CLNK, GP2, SCN11A, AC063976.7, TLCD3B, CATIP, CTB-134H23.3, IAPP, KLB, OTUD6A, RP1-217P22.2, PDZD7, ARL11, CIBAR1P2, ADRA1A, NWD1, KCNE1,
LY9, FAM227A, SULT2A1, DNAJC5B, PNLIPRP1, ZBTB8B, CHRNB4, GRM6, ZNF774, SLC28A2, CFAP74, LILRB1, USHBP1, AC005176.2, ZNF969P, AC009967.3, ZNF169, CFAP92, OLA1P2, CCNB3P1, MYCBPAP, TMPRSS11BNL, CRTAM, PBOV1, RP11-804M7.1,
HYAL4, PRAM1, C2orf81, RP11-15G8.1, ABCC6, SNTG1, AC073065.3, UNGP1, RP11-310N16.1, HRH4, SMIM31, CLEC4C, DFFB, LRRC74B, AC111200.2, AL354828.1, RP11-483G21.3, SIGLEC8, KCNC2, ACTG1P9, NPAP1, GTF2IP7, GALR1, SYT5, CTD-2542C24.2,
MKRN9P, CCDC27, RHBG, CA5A, MTND4P30, LRRD1, SIGLEC11, WDR31, RP11-362F19.2, ZNF665, IL12RB1, ST8SIA5, RP11-270M14.1, NR1I3, IZUMO1, SLIRP-OT1, ZNF554, HSD17B13, TSLIG3C, CD300LG, CTD-2547L16.3, FLJ42102, CABP4, PDE6A, LILRA6,
SLC36A3, PABIR3, CMB9-22P13.1, KCNG4, RHEX, CDH18, APOC1P1, RP11-624J6.2, DACT3, RP11-583F2.1, SPMIP5, GOLGA6L22, CTC-281F24.3, CTC-543D15.1, SLAMF6, SLC11A1, ST18, C2orf92, SCN1A, ZNF674, DOCK8-AS1, A1BG, CHRNA7, TRIM73, TMEM105,
CSTL1, VENTX, POU5F1B, TMEM236, ZDHHC8BP, DNAAF6, UPB1, SLC7A9, ZNF843, NIBAN3, ZNF620, MTFMT, FRMPD3, HMGB1P8, ACSL6, CHST6, NR5A2, OTOA, PMCHL1, DMBT1L1, SYNPO2L, DAND5, SLC14A2, ZNF793, RPLP0P2,
CDH17, BNIP3P28, WFDC8, SEPTIN14, AC105339.1, DIRAS2, FBXL18, ABCC13, RP11-617J18.1, SLC5A5, NYAP2, ATP1B4, RP11-208P4.1, NMUR1, IL40, PCDH11Y, TMEM191C, ZNF716, LASP1NB, RP11-346I3.2, KLF2P4, LRRC36, SIDT1, ZNF660, RP11-333E13.4
